Gene set: DUPUYTRENS DISEASE
Species: Homo sapiens
Database: Enrichr library GWAS Catalog 2025
Set type: genes mapped to variants associated with a trait
Resource: https://www.ebi.ac.uk/gwas

Genes (42):
- SAV1 (salvador family WW domain containing protein 1)
- SDK1 (sidekick cell adhesion molecule 1)
- DMRT2 (doublesex and mab-3 related transcription factor 2)
- TMEM170A (transmembrane protein 170A)
- CARD11 (caspase recruitment domain family member 11)
- EPDR1 (ependymin related 1)
- SERP2 (stress associated endoplasmic reticulum protein family member 2)
- SFRP4 (secreted frizzled related protein 4)
- SULF1 (sulfatase 1)
- AEN (apoptosis enhancing nuclease)
- HSF1 (heat shock transcription factor 1)
- ZC3H12D (zinc finger CCCH-type containing 12D)
- WNT2 (Wnt family member 2)
- MMP14 (matrix metallopeptidase 14)
- DDR2 (discoidin domain receptor tyrosine kinase 2)
- NEDD4 (NEDD4 E3 ubiquitin protein ligase)
- SUMO4 (small ubiquitin like modifier 4)
- DGAT1 (diacylglycerol O-acyltransferase 1)
- CHST6 (carbohydrate sulfotransferase 6)
- DUXA (double homeobox A)
- DMRT1 (doublesex and mab-3 related transcription factor 1)
- ACAN (aggrecan)
- ATL1 (atlastin GTPase 1)
- MAFB (MAF bZIP transcription factor B)
- ZIM3 (zinc finger imprinted 3)
- HSD17B7 (hydroxysteroid 17-beta dehydrogenase 7)
- ISG20 (interferon stimulated exonuclease gene 20)
- ZBTB40 (zinc finger and BTB domain containing 40)
- MAP4K5 (mitogen-activated protein kinase kinase kinase kinase 5)
- DMRT3 (doublesex and mab-3 related transcription factor 3)
- EIF3E (eukaryotic translation initiation factor 3 subunit E)
- TAB2 (TGF-beta activated kinase 1 (MAP3K7) binding protein 2)
- RSPO2 (R-spondin 2)
- TIMP2 (TIMP metallopeptidase inhibitor 2)
- BOP1 (BOP1 ribosomal biogenesis factor)
- EBF2 (EBF transcription factor 2)
- ZNF264 (zinc finger protein 264)
- WNT4 (Wnt family member 4)
- WNT7B (Wnt family member 7B)
- RAB31 (RAB31, member RAS oncogene family)
- ITGA11 (integrin subunit alpha 11)
- CFDP1 (chromatin remodeling protein CFDP1)
